Organism: Rattus norvegicus
Source: Enrichr library MoTrPAC 2023
Set type: genes responding to endurance training in rat tissues
Resource: https://motrpac-data.org/

Up-regulated or higher (13):
AABR07034273.1, AABR07039356.2, Aldh18a1, Ckmt2, Cox7a1, Cycs, Map1lc3a, Mrpl42, Ndufa12, Ndufa6, Pak2, Rps15al4, Uqcrq

Down-regulated or lower (6):
- AABR07002870.2
- Hhatl (hedgehog acyltransferase-like)
- LOC108348081
- Mrtfa (myocardin related transcription factor A)
- Slc43a2 (solute carrier family 43 member 2)
- Tmem109 (transmembrane protein 109)

Gene list: T55-Gastrocnemius Male 1W
